Relations of Homo sapiens LANCL2 in curated interaction databases, through Pathway Commons

LANCL2 interacts with AAR2 (BioGRID) [PMID 28515276]; AIRE (BioGRID) [PMID 27365398]; AKT1 (BioGRID) [PMID 25273559]; ANKRD39 (BioGRID) [PMID 33961781]; APBA1 (BioGRID) [PMID 33961781]; APBB1 (IntAct) [PMID 24284412]; APP (BioGRID) [PMID 21832049]; APPBP2 (IntAct/BioGRID) [PMID 25416956, 32296183]; ATG16L1 (BioGRID) [PMID 30196744]; ATXN7L1 (BioGRID) [PMID 33961781]; BAP1 (BioGRID) [PMID 34591877]; BIRC3 (BioGRID) [PMID 30948266]; C3orf18 (BioGRID) [PMID 33961781]; CCDC85A (BioGRID) [PMID 33961781]; CCNF (BioGRID) [PMID 36114006]; CD6 (BioGRID) [PMID 33961781]; CDC34 (BioGRID) [PMID 29564676]; CDK9 (BioGRID) [PMID 22939629]; CFTR (IntAct) [PMID 36012204]; CIAO1 (IntAct/BioGRID) [PMID 24981860]; COP1 (BioGRID) [PMID 37689310]; CUL3 (BioGRID) [PMID 35563538]; DISC1 (IntAct) [PMID 31413325]; DOK2 (IntAct/BioGRID) [PMID 28514442, 33961781]; EFTUD2 (BioGRID) [PMID 28515276].
LANCL2 interacts with EGFR (BioGRID) [PMID 23956138]; EPB41L5 (BioGRID) [PMID 33961781]; EYA4 (BioGRID) [PMID 28675297]; FAM133A (BioGRID) [PMID 33961781]; FEZ1 (IntAct/BioGRID) [PMID 28514442, 33961781]; FKBP10 (BioGRID) [PMID 35831314]; FNDC3A (BioGRID) [PMID 32963011]; GMFG (IntAct/BioGRID) [PMID 28514442, 33961781]; GSTM3 (IntAct/BioGRID) [PMID 26186194, 28514442]; H2AP (BioGRID) [PMID 33961781]; H3C1 (BioGRID) [PMID 36089195]; H3C10 (BioGRID) [PMID 36089195]; H3C11 (BioGRID) [PMID 36089195]; H3C12 (BioGRID) [PMID 36089195]; H3C2 (BioGRID) [PMID 36089195]; H3C3 (BioGRID) [PMID 36089195]; H3C4 (BioGRID) [PMID 36089195]; H3C6 (BioGRID) [PMID 36089195]; H3C7 (BioGRID) [PMID 36089195]; H3C8 (BioGRID) [PMID 36089195]; IFT20 (BioGRID) [PMID 33961781]; KCNJ5 (IntAct/BioGRID) [PMID 28514442, 33961781]; LAIR2 (BioGRID) [PMID 33961781]; LRRK2 (IntAct) [PMID 31046837]; LZTFL1 (BioGRID) [PMID 35831314].
LANCL2 interacts with MAP1LC3B (BioGRID) [PMID 33545068]; MAPT (IntAct) [PMID 32812023, 35063084]; MCM2 (BioGRID) [PMID 25963833]; MINDY3 (IntAct/BioGRID) [PMID 26186194, 28514442, 33961781]; MON1B (BioGRID) [PMID 22939629]; MOV10 (BioGRID) [PMID 22658674]; MRPS18C (BioGRID) [PMID 33961781]; MTMR4 (BioGRID) [PMID 28675297]; MTOR (BioGRID) [PMID 25273559]; MTPN (BioGRID) [PMID 33961781]; NF2 (BioGRID) [PMID 26549023]; NXF1 (BioGRID) [PMID 22658674]; OTUD5 (IntAct/BioGRID) [PMID 19615732]; PAGE1 (BioGRID) [PMID 33961781]; PCGF2 (IntAct/BioGRID) [PMID 28514442]; PIH1D1 (BioGRID) [PMID 28515276]; PLEKHA4 (BioGRID) [PMID 31091453]; PPIE (BioGRID) [PMID 27684187]; PPP1R14D (BioGRID) [PMID 33961781]; PRKN (BioGRID) [PMID 35256949, 35509820]; PVR (IntAct/BioGRID) [PMID 28514442, 33961781]; RAC2 (BioGRID) [PMID 31871319]; RECQL4 (BioGRID) [PMID 29229926]; RHOB (BioGRID) [PMID 31871319]; RHOU (BioGRID) [PMID 26598620].
LANCL2 interacts with RICTOR (BioGRID) [PMID 25273559]; RIN3 (IntAct/BioGRID) [PMID 32552912]; RPTOR (BioGRID) [PMID 25273559]; SIAH1 (IntAct/BioGRID) [PMID 32296183]; SPANXN4 (BioGRID) [PMID 33961781]; TCF3 (BioGRID) [PMID 22354994]; TDRKH (IntAct/BioGRID) [PMID 32296183]; TERF2 (IntAct/BioGRID) [PMID 21044950]; TERF2IP (IntAct/BioGRID) [PMID 21044950]; TMEM263 (BioGRID) [PMID 33961781]; TPM4 (BioGRID) [PMID 33961781]; TRIM67 (BioGRID) [PMID 36215168]; TTR (BioGRID) [PMID 33961781]; WWP2 (BioGRID) [PMID 31048545]; ZRANB1 (BioGRID) [PMID 35944360].